Organism: Danio rerio
Source: Alliance of Genome Resources disease annotations
Evidence codes: IEA electronic annotation

Associated genes (1):
- tmie (transmembrane inner ear): implicated via orthology, IEA based on TMIE (Hsa)

Disease: autosomal recessive nonsyndromic deafness 6
An autosomal recessive nonsyndromic deafness that is characterized by prelingual onset with severe to profound, stable hearing loss and has material basis in mutation in the TMIE gene on chromosome 3p21.
Identifier: DOID:0110512
Synonyms: autosomal recessive deafness 6; AUTOSOMAL RECESSIVE NONSYNDROMIC HEARING LOSS 6; DFNB6; neurosensory nonsyndromic recessive deafness 6; NSRD6; TMIE-RELATED CONDITION
Parent terms: is a autosomal recessive nonsyndromic deafness
